Red cell phospholipid defect with hemolysis
Homo sapiens, Enrichr library Rare Diseases AutoRIF ARCHS4 Predictions

Set type: genes associated with a disease
Resource: https://amp.pharm.mssm.edu/geneshot/

Genes (200):
CHN1, ADAM11, CPNE6, SERINC3, AGFG2, F11, CEND1, ATXN7L3, CCK, CFI, ABCA2, DGKZ, TMBIM1, VSNL1, KCNS1, NOMO1, PHF24, C4BPA, SLC6A17, MINK1, TM9SF4, SLC25A23, CP, CFB, DDN,
CERS2, STX1A, PCYT2, UNC5A, SCN1B, CRYM, PIP5K1C, CALM3, KCNJ4, SYN1, C2orf72, CA11, TPPP, FBXO2, NPTN, LGI3, PCDHGC5, CAMK2B, DMTN, C3, KNDC1, SEPTIN5, IGSF8, ATP1A1, TPRG1L,
FBXL16, ASPDH, AMBP, PTGDS, NDRG2, ITIH2, SLC6A7, SYN2, SLC8A2, MAP1A, PLEKHB1, ITIH3, PDE2A, GSTO1, GAS7, SNAP25, MAP2K1, TUBB4A, PITPNM3, DNM1, APOH, PACSIN1, ATP2B2, C2, SERPINA7,
KCNJ9, AHSG, F5, UGT2B10, IDS, A2M, FAIM2, ABR, PNMA8B, DLG4, KIF5A, KCNAB2, PROS1, PTK2B, ASGR2, ITPKA, ILRUN, FBXO41, ANXA11, GLUD1, KCNH3, ACSL4, TMEM63B, IQSEC2, PC,
NGEF, NUCB1, PSD, FGB, PLEKHM2, CLSTN3, C4A, PHYHIP, HCN2, NCS1, GRIN1, TMEM151B, FGG, ABCC2, CPB2, NRGN, RAB11FIP5, WBP2, MAP3K10, CAMK2A, PRKCZ, F2, MAPRE3, HGD, RPH3A,
CTSA, TF, PRNP, AIFM3, PPP3R1, GABRD, SPRYD3, NOMO2, A1CF, CPLX2, CHRM1, CABP1, APOB, CMPK1, TEF, ALB, SPTBN4, ASPNAT, SLC17A7, RPS6KA3, FAM163B, RAP1GAP, CPLX1, SV2B, KCNT1,
CLMN, ATP1A3, YWHAH, TUBA4A, NCDN, RASGRF1, STX1B, SIRPA, CNTNAP1, TOLLIP, BSG, SERPINA1, BCL2L2, PI4KA, HPCAL4, NPTXR, SNCB, AGAP2, AK5, FGA, PAH, FGL1, RP5-1187M17.10, CAST, NPTX1,
SERPINF2, SNPH, IGFBP1, HLF, CAMTA2, KIAA0513, SERPINA11, SLC12A5, CHD5, PROC, SERPIND1, KCNF1, PRKAR1B, DNAJB2, ATP6V1E1, LYNX1, TGOLN2, CASKIN1, PPP2R2C, PRKCE, CAMKK2, SYP, ALDOA, AGT, ST6GALNAC6
